GAD Gene-Disease Associations
Organism: Homo sapiens
Source: Harmonizome
Gene-disease associations curated from genetic association studies

chronic renal failure; diabetic nephropathies; diabetic nephropathy; kidney failure, chronic: TGFB1
  disease cluster belonging to disease group unknown (Genetic Association Database)
reduced beta-cell function: GCK
  disease cluster belonging to disease group other (Genetic Association Database)
cystic fibrosis; ileus: CLCA1
  disease cluster belonging to disease group other (Genetic Association Database)
early onset of sudden infant death.: SCN5A
  disease cluster belonging to disease group other (Genetic Association Database)
treatment resistance to typical neuroleptics: CYP2D6, CYP3A4, CYP3A5, DRD2, DRD3
  disease cluster belonging to disease group pharmacogenomic (Genetic Association Database)
hypertension induced by pregnancy; hypertension, pregnancy-induced; pre-eclampsia: AGT
  disease cluster belonging to disease group reproduction (Genetic Association Database)
alcohol abuse; drug dependence; affective psychoses: CHRM2
  disease cluster belonging to disease group chemdependency (Genetic Association Database)
adenocarcinoma; esophageal neoplasms; heartburn: ERCC1, ERCC2, MGMT, XRCC1
  disease cluster belonging to disease group cancer (Genetic Association Database)
birth weight; body weight; diabetes mellitus type ii; diabetes mellitus, type 2; insulin resistance; obesity: PPARG
  disease cluster belonging to disease group metabolic (Genetic Association Database)
coronary spastic angina: ARHGAP9, BRCA1
  disease cluster belonging to disease group cardiovascular (Genetic Association Database)
graft vs host disease; leukemia; leukemia, myeloid; precursor cell lymphoblastic leukemia-lymphoma: HLA-A, HLA-B, HLA-C, HLA-DPB1, HLA-DQB1, HLA-DRB1
  disease cluster belonging to disease group cancer (Genetic Association Database)
malarial anemia and cerebral malaria: TNF
  disease cluster belonging to disease group infection (Genetic Association Database)
niemann-pick disease, type c: NPC1, NPC2
  OMIM mapping confirmed by DO. [SN]. (Human Disease Ontology, DOID_14504)
chronic renal failure; hypercalcemia; kidney failure, chronic: VDR
  disease cluster belonging to disease group unknown (Genetic Association Database)
arthritis, rheumatoid; myocardial ischemia; neoplasms; rheumatoid arthritis: HLA-DRB1
  disease cluster belonging to disease group cancer (Genetic Association Database)
heart valve diseases; rheumatic heart disease: ACE, IL10, IL1RN, IL6, TGFB1, TNF
  disease cluster belonging to disease group cardiovascular (Genetic Association Database)
laryngeal diseases; laryngeal neoplasms; precancerous conditions: CCND1
  disease cluster belonging to disease group cancer (Genetic Association Database)
hyperhomocysteinemia; malnutrition; stroke: MTHFR
  disease cluster belonging to disease group metabolic (Genetic Association Database)
anemia, iron-deficiency; hemochromatosis: HFE, TF
  disease cluster belonging to disease group hematological (Genetic Association Database)
duodenal ulcer; gastritis; helicobacter infections; metaplasia; stomach neoplasms: TLR2, TLR4
  disease cluster belonging to disease group cancer (Genetic Association Database)
coronary artery disease; diabetes mellitus: TP53, VEGFA
  disease cluster belonging to disease group cardiovascular (Genetic Association Database)
insulin resistance; precursor cell lymphoblastic leukemia-lymphoma: PAX4, TCF7L2
  disease cluster belonging to disease group cancer (Genetic Association Database)
coronary disease; coronary heart disease; hemochromatosis: HFE
  disease cluster belonging to disease group cardiovascular (Genetic Association Database)
bacterial infections; burkholderia infections; cystic fibrosis; pseudomonas infections; recurrence; respiratory tract infections: CFTR
  disease cluster belonging to disease group infection (Genetic Association Database)
krebs von den lungen-6 levels: MUC1
  disease cluster belonging to disease group unknown (Genetic Association Database)
amyloid cardiomyopathy: TTR
  disease cluster belonging to disease group cardiovascular (Genetic Association Database)
cholesterol; lathosterol: SLCO1B1
  disease cluster belonging to disease group metabolic (Genetic Association Database)
body mass; insulin sensitivity: ADIPOQ
  disease cluster belonging to disease group metabolic (Genetic Association Database)
carcinoma, squamous cell; head and neck neoplasms; oral submucous fibrosis; squamous cell carcinoma: MMP1, MMP3
  disease cluster belonging to disease group cancer (Genetic Association Database)
insulin; obesity; blood pressure, arterial; blood and blood forming organ disorders: GNB3
  disease cluster belonging to disease group metabolic (Genetic Association Database)
